Organism: Homo sapiens
Source: Alliance of Genome Resources disease annotations
Evidence codes: IAGP association of genotype and phenotype; IEA electronic annotation

Associated genes (5):
- MMADHC (metabolism of cobalamin associated D): implicated, IAGP
- MMAB (metabolism of cobalamin associated B): implicated via orthology, IEA based on mmab-1 (Cel)
- MCEE (methylmalonyl-CoA epimerase): implicated via orthology, IEA based on mce-1 (Cel)
- MMAA (metabolism of cobalamin associated A): implicated via orthology, IEA based on mmaa-1 (Cel)
- MMUT (methylmalonyl-CoA mutase): implicated via orthology, IEA based on mmcm-1 (Cel), mmut (Dre)

Further genes annotated to more specific terms (7):
- LMBRD1 (LMBR1 domain containing 1)
- PRDX1 (peroxiredoxin 1)
- MTR (5-methyltetrahydrofolate-homocysteine methyltransferase)
- THAP11 (THAP domain containing 11)
- CD320 (CD320 molecule)
- HCFC1 (host cell factor C1)
- MMACHC (metabolism of cobalamin associated C)

Disease: methylmalonic acidemia
An organic acidemia that involves an accumulation of methylmalonic acid in the blood.
Identifier: DOID:14749
Synonyms: isolated methylmalonic acidemia; methylmalonic aciduria; methylmalonicaciduria due to methylmalonic CoA mutase deficiency
Parent terms: is a organic acidemia
Child terms with annotated genes: methylmalonic aciduria due to methylmalonyl-CoA mutase deficiency (1); methylmalonic acidemia due to transcobalamin receptor defect (1); methylmalonic acidemia cblA type (1); methylmalonic acidemia cblB type (1); Methylmalonic Aciduria and Homocystinuria (7)
